E2F7 (E2F transcription factor 7)
Homo sapiens, ChIP-Atlas target genes

Method: ChIP-seq peaks within 1 kb of the transcription start site, averaged over public experiments; at most 1,000 genes are listed

Genes ranked by mean peak score (1000):
NOLC1, MCM6, MCM3, E2F3, CDCA7, GBA1, ARRDC4, TXNIP, RBL1, MCM5, PRKDC, MCM4, SLBP, ZNF687, PCNA, TIPIN, CHEK1, H4C15, H4C14, LTN1, TRMT2A, RANBP1, ESYT1, INTS7, DTL,
MTRNR2L2, TPRA1, MCM2, SRSF1, PIM1, FAM222A, CASP8AP2, MYC, ATAD2, TK1, GINS2, MTRNR2L8, MCM7, AP4M1, E2F2, TSLIG1, RBBP4, RMI2, DUT, UNG, UFD1, CDC45, MSH6, ZNF367, RPA2,
AGFG2, RFC2, HBP1, CXXC1, GTPBP1, FANCD2, H4C9, CDC6, RIF1, DHX40, INKA2, DDX20, EZH2, HCN3, RAD51, PDS5A, POLD3, MDC1, KNTC1, CENPM, CDT1, H4C3, RPS20, CDC25A, RGPD2,
RGPD1, WEE1, CIC, TIMELESS, RANBP3, E2F1, LUC7L2, FBXL20, KLF10, CDK12, CSTF2T, TBL1X, RFWD3, MTRNR2L9, CD2BP2, UHRF1, SNRPC, PAQR4, MSH2, LOC112694756, RNF121, LOC100133315, MCM10, NOP58, MTRNR2L10,
MLH1, EPM2AIP1, ILF3, TTC33, P4HA1, USP37, CNOT9, AATF, COQ8A, TRIM62, TXNL1, HOXA4, BRD3OS, E2F8, XRCC2, BRCA1, HELLS, LAGE3, RFC4, UBAP2, RFC1, POLD1, RMI1, HNRNPK, PPT2,
NFATC2IP, TTC1, PSMA1, PSENEN, PCLAF, WDR76, DAXX, RTTN, PRRT1, SPC25, SLC25A36, MMS22L, ZNF524, FIZ1, TIMM17A, POLA1, SRSF10, PLCXD1, CENPI, HNRNPA0, MTCH1, COX8A, SUZ12, DDB2, ING3,
RAD51B, CELSR3, CENPH, UMAD1, PAXBP1, FICD, KDM3A, TYMSOS, TYMS, SLC35E2B, RAD54L, RFC3, PBLD, HNRNPH3, GPANK1, CSNK2B, RAD23B, SUMO1, FCHSD2, ZGRF1, LARP7, RECQL, GOLT1B, MTRNR2L6, PRPF38A,
ORC1, CENPS-CORT, CENPS, TBC1D15, CDK5RAP3, ZSWIM9, LIG1, CC2D1A, BRME1, SLC1A5, MFAP1, BAZ1B, ADSS1, ORC4, MBD5, SYNGR4, MSH5, IQSEC3, ZCWPW1, MEPCE, LIN52, ALDH6A1, ITGB3BP, EFCAB7, FAM76B,
CEP57, GINS3, MCOLN1, BLM, STMN1, PSMC3IP, SMC3, XPO1, ATL3, MTHFD1, RPLP2, HAT1, XKR7, NPAS4, HAPSTR1, MIGA2, SNIP1, PRPF40A, ARL6IP6, KNSTRN, CFDP1, HTR5A, PRIM1, ID3, NEMP1,
GLRA1, KNL1, DSN1, TEAD2, METTL2B, FANCL, PRPS1, H2AZ2, H4C12, G0S2, PPRC1, H2BC12, H2AC12, H4C4, ZNF649, STX4, MATR3, METTL2A, GRN, DCLRE1B, AP4B1, CSTF3, EBNA1BP2, CFAP57, DNMT1,
LOC389831, CDC23, HLTF, RRM1, L1CAM, TCF19, CCHCR1, H4C11, EXO1, EPHA10, CA1, OCIAD1, KCNH4, NUCB2, CEP152, PDGFRA, SIK2, NREP, ZNF350, P3H4, FKBP10, CYB5R4, CBX5, TMEM18, USP32,
NAA38, CYB5D1, PFKM, AK2, ATF7-NPFF, ATF7, TRA2B, BRD2, ANP32E, CLCF1, ZNF613, CHAF1A, NASP, MSL2, DR1, SST, PRIM2, PPM1D, MAPK8IP2, H4C1, SCAF8, MAP2K2, SEC22C, ABCB6, EIF4B,
S100A2, PTPRN, RNF212B, IRF2BPL, TTC21B, SMC1A, RIBC1, LCMT2, MAPDA, SNRPB, ETV4, PNPLA8, MICU1, SS18L2, ZFP37, RFC5, PXMP2, POLE, ZNFX1, RAB1A, SLC25A11, RNF167, TCP11L1, MFSD6, PLEKHG2,
PRKCSH, ODAD3, CAMTA1, TRIB1, ATP5MC1, DERL3, SINHCAF, TMX1, DNAJB2, C1S, ARID5B, MIER1, DNAI4, WARS2, GABPB2, CHD8, WBP1L, L3MBTL2, CPLX2, PAN3, SRSF2, MFSD11, TTC23, LRRC28, LARP1,
FANCE, CCDC167, RAB37, RFX1, RPL34, MEMO1, AP1S2, AEN, SOX6, C11orf58, SBNO1, SLC60A2, PMM1, GORASP2, CCAR2, CLSPN, RAD52, WDR74, TRIM56, RMDN3, C6orf89, SCO2, PPP2R5C, MTF2, KDM4A,
C1RL, ABHD2, WDR62, THAP8, KRT80, YEATS4, THRAP3, ZFAND6, RMND1, DCPH1, NDC80, METTL4, SLC12A4, MZT2A, YARS1, S100PBP, ZNF24, HEMGN, POLDIP3, SEPTIN2, HDLBP, EXOSC9, FANCC, THAP4, ATG4B,
SCRT1, RBM14-RBM4, RBM14, CHGB, RAB7A, DHTKD1, GORAB, ATAD5, TBPL1, KDM1A, RIN1, MYO9B, HAUS8, CSDE1, TMPO, METTL9, GMNN, ZFYVE21, XRCC3, PGAP2, AXL, PIAS1, HNRNPA2B1, FAM53C, CDC25C,
SIVA1, GALM, ALDOA, ZNF417, MRPS15, LMNA, ASF1B, WDPCP, MDH1, MARCHF7, CDC7, EIF2AK4, NFYC, DYRK1A, ZSCAN30, PMVK, SNX5, MGME1, HPS5, GTF2H1, CPT1C, HNRNPA1, PPIG, PIBF1, DIS3,
SH3BP5L, RUSC2, NSFL1C, AGBL3, TMEM60, PHTF2, METTL15, KIF18A, UBE2D3, HNRNPL, CDK5RAP2, DNAJC9, BAZ2B, MSMO1, ATAD3A, SH3BP4, DIAPH3, SYNCRIP, PTX3, MDM4, ZNF585A, LHFPL5, ZBTB4, UBE2T, POLR2A,
MIS12, DERL2, NUCKS1, CIPC, PARD6A, ACD, EEF1A1, RAB5C, PEF1, MRPL45, DDX11, FANCG, MRM3, GLOD4, TRIM59, CAPRIN1, MPDU1, LOC100996842, BARHL1, ARF3, TMUB2, RBM25, BRMS1L, LRIG1, MTRF1L,
PTRHD1, CENPO, THAP5, DNAJB9, PANK2, NELFA, PRRC2B, VPS29, RAD9B, RNF213, RAB8A, MADD, TMED1, CYCS, RFX3, PLSCR1, CBX3, ZNF615, TIGD1, EIF4E2, NDUFS3, KBTBD4, SNAP25, SPATC1L, SIX5,
BDNF, NUP214, TMEM102, GPR137, SPEN, PSMD7, UNC80, WDR36, HACL1, BTD, HNRNPUL1, OGDHL, TMEM70, YME1L1, MRPL27, EME1, COTL1, MOCS3, EIF2S1, DPM1, ATP6V1D, RPS3A, GPN3, FAM216A, POLE2,
NAT10, EMSY, PHF20, RIC8B, ATF3, CRKL, MBIP, ATP7B, ALG11, SLC7A11, TRAPPC3, SKIC2, NELFE, CREBZF, TTI2, CEP295, GP1BB, ITSN1, CRYZL1, VDAC2, CDKL3, RB1, R3HDM2, PROS1, DGCR8,
EIF2D, MRGPRF, MVK, SNRPD1, NPM1, MTRNR2L1, SLC25A13, TONSL, NHLRC2, DCLRE1A, RPS7, GGA1, ARHGAP5, TMEM258, FEN1, PIP4P2, NUP155, SLC25A28, STAT3, TNFRSF1A, HSPB2, CRYAB, DYNLT4, SUPT16H, SERTAD3,
BTBD19, NCAPG, KCNMA1, HNRNPD, MAK, ZNF292, SEPTIN7, YTHDF2, IPO4, SPG21, SCAF11, NPPB, CWC25, KCNC3, PIK3R3, HOMER3, SPOP, DNA2, STMN3, UBE2Q1, ATP2A1, ZNF260, RARS2, ORC3, GPRC5B,
TRIQK, GTF2A1, TMEM116, ERP29, WBP4, PSORS1C1, MMP24, GJA10, ELF1, PRDX1, LGALS1, CD55, HDAC6, ZNF8, LOXL3, DOK1, ZNF418, FBXO4, USP22, FANCI, PXN, ING4, FN1, NUP58, DHX15,
ZNF76, ZNF585B, TMEM200B, PUM2, SRP19, TOP3B, ACTG2, GRM1, CPA4, ZNF484, KCNK12, SLC3A2, RAB40C, PGBD5, HEMK2, CFAP20, LRCH4, FBXO24, PTBP1, NR2C2AP, FUS, CDIPT, LEMD3, TTC5, PHF13,
TTI1, RPRD1B, FKBPL, HPCA, ZBTB7B, TUBA1B, NUF2, NTSR2, REEP4, MSH3, DHFR, KLF11, NR2F1, MAP3K7, H3C1, CSPP1, ANKHD1-EIF4EBP3, ANKHD1, SYCE2, SCGN, ATXN7L1, CNTLN, NME1-NME2, NME1, IPO8,
SRRM3, CPNE9, SYTL2, UBALD2, SMC1B, RIBC2, NUP153, NCAPH2, MFF, LMF2, FAM111B, BANP, ASMTL, NEXN, MAPK1IP1L, RCCD1, PTPN4, TMEM242, GPR180, GGN, TRIM44, STIL, CSNK1G1, SLC12A5, RPS6,
OSMR, DZIP3, CIP2A, PRMT5, IFIT3, WASHC2C, DDR2, PPP1R11, USPL1, TRIM37, MARCHF4, HMGB1, LYST, KCTD9, DSCC1, CDCA2, PPP1R18, NDUFAF6, CCNE2, C19orf48P, CCNI, THAP7, NSRP1, MYADM, MAP3K7CL,
FAM227B, DTWD1, XPC, POLG, LSM3, FLAD1, ZNG1E, ZNG1C, ANK1, ABI1, SLC39A3, SLC7A6OS, RASGRP3, PRMT7, H3C7, KLHL12, VWC2L, ARHGEF17, ANKRD36, GPR78, CREBL2, CENPN, FBRS, PRAME, LOC100421372,
HSPA14, CDNF, STAT6, STAG1, MOSPD3, AP2S1, ZNG1F, RGL2, NANP, HRH1, KCNH6, AJM1, AGXT2, DMPK, SETX, CELF1, ZNF3, NSUN3, DHFR2, PUS1, OGA, CHGA, ACTL6A, RPL9, LIAS,
HMGB2, GOLGA1, GTF3C3, ZYX, TRIP4, SEC16B, RPTOR, HES1, RAVER1, PPAT, PFKFB3, PAICS, SREK1IP1, SH2D7, LTA4H, LPP, CWC27, MRPL34, USP17L5, USP17L30, USP17L29, USP17L28, USP17L27, USP17L26, USP17L25,
USP17L24, POLR2J3, PHKG2, ABI2, YTHDC1, FAT4, EFTUD2, DNAAF19, CTSS, WDR70, KEAP1, GGCT, ZC3H10, SRSF7, OSGEP, MRPL44, APEX1, TMEM97, MLF2, ZBTB38, RAB13, PCSK1, PCBP1, IGF2BP3, DNAJC6,
CTF1, ADGRG1, CTDSPL2, CDK5RAP1, TSSC4, BLOC1S1, USP9X, TOPBP1, TF, HES3, C5orf24, AP2A1, ZNF608, GALK2, COPS2, CDK9, PRR3, FBXO11, GOLPH3L, SF1, GRM2, SLC9B1, UGP2, PTMA, OAZ1,
HAUS4, NAP1L1, MTR, ATG2A, CCDC92B, ZNF48, S100A13, PRDM7, PHLDB1, NFE2L1, CHTOP, H1-2, VIRMA, KBTBD7, GET4, TSLIG3B, PRMT1, TEX22, TBC1D19, OXSR1, UTP3, TCP1, SEC24A, RBBP5, MTIF2,
MRPL18, SAC3D1, CNTRL, C5, RALGAPA2, NUP107, CCDC83, SRCAP, RAB11A, PPP2CA, LOC730183, LENG1, EIF3B, ZRANB3, VGF, TRMO, SEPTIN9, R3HDM1, PPP5D1P, H4C5, CALM3, UPF2, TM9SF4, CIAO2A, TMEM106B,
STAG2, UTP11, TANK, CHCHD2, TRAPPC9, SEZ6, PHF21A, AP3B2, SEC14L1, ZNF577, SNRPE, KHDC1, ACAD9, TREX1, TXNDC16, NDUFAF5, GPR137C, EXD1, ESF1, COPS4, CHP1, SUPT7L, SLC4A1AP, PPP1R7, PASK,
ZNF740, PIP4P1, GPR6, CSAD, SLX1B, SLX1A, EBAG9, BOLA2B, BOLA2-SMG1P6, BOLA2, SERPINB1, PDE4C, PCOLCE, HAUS5, ASNSD1, ASDURF, YAP1, UBA2, KRR1, ERBIN, EIF5A2, COMMD4, CAAP1, ADAM15, CDCA7L,
PGAP1, PDE1C, OBSL1, INHA, FHL2, CLVS1, ZNF543, POLE4, DDI2, PRCP, ORC2, NFX1, NAP1L4, N4BP2, DDIAS, TMEM184A, STRN3, RCOR3, LOC101927572, COL12A1, AP4S1, ALKBH6, STX16, INTS13, FGFR1OP2
